# Pbx4 (pre B cell leukemia homeobox 4)

Organism: Mus musculus
Source: RegNetwork

Targets (9):
- Meis2 (Meis homeobox 2)
- Tcf3 (transcription factor 3)
- Polr2j (polymerase (RNA) II (DNA directed) polypeptide J)
- Pknox2 (Pbx/knotted 1 homeobox 2)
- Jdp2 (Jun dimerization protein 2)
- Ssbp4 (single stranded DNA binding protein 4)
- Meis1 (Meis homeobox 1)
- Meis3 (Meis homeobox 3)
- Nfe2 (nuclear factor, erythroid derived 2)
